Gene set: Allergic autoimmune thyroiditis
Species: Homo sapiens
Database: Enrichr library Rare Diseases AutoRIF Gene Lists
Set type: genes associated with a disease
Resource: https://amp.pharm.mssm.edu/geneshot/

Genes (65):
ADAM33, ADCYAP1, AHR, ALOX5, ANG, C3, CCL2, CD14, CD28, CD4, CD40, CD44, CD68, CD69, CPM, CRH, CRHR1, CTLA4, DLG5, DPP10, DST, ENPP3, FOS, FOXP3, HLA-B,
HP, ICAM1, IDS, IL10, IL13, IL17C, IL2, ITCH, KIT, KL, KLRK1, LAT, LPP, MC1R, MC5R, MGMT, MUC1, MUC5AC, NAT9, NHERF1, PADI4, PCDH1, PDCD1, PHF11, POMC,
POSTN, RUNX1, SLC22A4, SRC, STAT1, STAT2, STAT3, STAT5A, STAT5B, STAT6, TBXA2R, TG, TNF, TPO, TSLP
